Organism: Mus musculus
Source: Gene Ontology annotations
Aspect: biological process
Evidence codes: IBA biological aspect of ancestor; IEA electronic annotation; ISO sequence orthology

Genes annotated directly (4):
- Fzr1 (fizzy and cell division cycle 20 related 1): involved in, IBA
- Akt1 (Akt serine/threonine kinase 1): involved in, IEA; ISO
- Cdc20 (cell division cycle 20): involved in, IBA
- Cdc20b (cell division cycle 20B): involved in, IBA

GO term: positive regulation of anaphase-promoting complex-dependent catabolic process
Any process that activates or increases the frequency, rate or extent of anaphase-promoting complex-dependent catabolic process.
Identifier: GO:1905786
Parent terms: is a positive regulation of proteasomal ubiquitin-dependent protein catabolic process; is a regulation of anaphase-promoting complex-dependent catabolic process
Regulates: positively regulates anaphase-promoting complex-dependent catabolic process
